# enteroblast of posterior adult midgut epithelium

Organism: Drosophila melanogaster
Source: FlyBase phenotype annotations (phenotypic class, or the anatomical structure affected)

Enteroblast of the adult posterior midgut epithelium.

Genes whose perturbation gives this phenotype (3):
- Atg101 (Autophagy-related 101): Atg101<6h> PMID:30760524
- Pvr (PDGF- and VEGF-receptor related): Pvr<5363> (somatic clone) PMID:22722927
- N (Notch): N<l1N-B> PMID:22522699; N<55e11> PMID:22522699; N<Mcd1> PMID:22522699

Identifier: FBbt:00110206
Synonyms: adult posterior midgut EB
Parent terms: is a enteroblast; part of adult posterior midgut epithelium
